TXNDC17
Homo sapiens, miEAA, miRTarBase mature

microRNAs (7):
hsa-miR-137-3p, hsa-miR-4328, hsa-miR-4729, hsa-miR-5696, hsa-miR-552-5p, hsa-miR-3143, hsa-miR-302c-5p
